# regulation of myotube differentiation

Organism: Bos taurus
Source: Gene Ontology annotations
Aspect: biological process
Evidence codes: IEA electronic annotation

Any process that modulates the frequency, rate or extent of myotube differentiation. Myotube differentiation is the process in which a relatively unspecialized cell acquires specialized features of a myotube cell. Myotubes are multinucleated cells that are formed when proliferating myoblasts exit the cell cycle, differentiate and fuse.

Genes annotated directly (1):
- SIK1 (salt inducible kinase 1): involved in, IEA

Further genes annotated to more specific terms (16):
MAML1, HDAC5, SMYD1, CYP26B1, MYOG, BHLHE41, PIEZO1, MYOD1, NOTCH1, ACTN3, MMP14, MYF6, ATP11A, MYF5, SHOX2, BHLHA15

Identifier: GO:0010830
Parent terms: is a regulation of striated muscle cell differentiation
Regulates: regulates myotube differentiation
Child terms with annotated genes: positive regulation of myotube differentiation (7); negative regulation of myotube differentiation (4); regulation of skeletal muscle fiber development (6); regulation of skeletal muscle fiber differentiation (1)
